Organism: Homo sapiens
Source: Harmonizome dataset MotifMap Predicted Transcription Factor Targets
Set type: transcription factor
Association: target gene-transcription factor associations predicted using known transcription factor binding site motifs
Measurement: association by computational motif search

Genes (179):
ACP5 AGRP AKAP1 AQR ASAP3 ASXL1 ATN1 ATP2C1 ATXN7L2 BCAP31 BCR BCRP3 BMPR2 BRCA1 BSX BTBD3 C1orf94 C2 CACNA1C CCDC178 CCL2 CCL27 CCR3 CD40LG CD86
CFAP95 COL14A1 COQ9 CREM CTAGE1 CTNND1 DACT3-AS1 DGKA DLL4 DMTN DRC7 DTX2 DYSF EIF3C ENY2 EPCIP EVL FANCM FBL FBN2 FCHSD2 FGGY FOXA3 FOXN3-AS1 FOXO3
FUS GART GEN1 GK GLB1L GNG2 H6PD HIKESHI IER3 IFT43 IFTAP IL10 IQSEC2 IRF2BP1 IRF9 ITPKC JMJD1C KIAA1217 KIRREL1 KMT2B LAPTM4B LEP LIMCH1 LIN28A LOC100130264
LPL LTA MAFF MAP2K3 MAP3K14-AS1 MAP7D1 MAPDA MAPKAPK3 MARCHF8 MARCKS MESP2 MFHAS1 MGA MIR1205 MIR1206 MIR218-1 MIR2392 MIR3662 MIR4257 MIR4679-1 MIR5047 MIR548AX MIR548Q MRAP2 MRPL54
MRPS18A MUC1 MYO9A NKG7 NOS3 NUDT13 OCM2 ORAI1 PAAF1 PAN2 PARP14 PHACTR3 PI4K2A PKDCC PODN POLE PPARD PPFIBP2 PPP2R3A PRDM5 PROX2 PSMC4 PSMD3 RAB3D RALYL
RASSF5 RBM26 RBM5 RFX4 RIMKLB RIPOR3 RNU6-16P RPP40 RUNX1 SDCBP2-AS1 SDF2 SDHAF2 SERTAD3 SH3RF2 SHFL SHTN1 SLC38A3 SLC46A1 SLC50A1 SLIT3 SMLR1 SNAPIN SNORD112 SOCS1 SRA1
SSTR2 STARD8 TCEA2 TCERG1 THRAP3 TLR7 TMEFF2 TMEM208 TMEM43 TMOD3 TNFSF11 TOB1-AS1 TPI1P2 TRAIP TRIM69 TSPAN33 TSPAN8 UBE2B UTP11 VARS1 VRK1 ZNF207 ZNF226 ZNF227 ZNF233
ZNF234 ZNF283 ZNF582-DT ZNF79

Gene set: STAT1
signal transducer and activator of transcription 1, 91kDa. The protein encoded by this gene is a member of the STAT protein family. In response to cytokines and growth factors, STAT family members are phosphorylated by the receptor associated kinases, and then form homo- or heterodimers that translocate to the cell nucleus where they act as transcription activators. This protein can be activated by various ligands including interferon-alpha, interferon-gamma, EGF, PDGF and IL6. This protein mediates the expression of a variety of genes, which is thought to be important for cell viability in response to different cell stimuli and pathogens. Two alternatively spliced transcript variants encoding distinct isoforms have been described. [provided by RefSeq, Jul 2008] (NCBI Entrez Gene Database, 6772)
